Gene set: neuroblast differentiation (GO:0014016)
Species: Drosophila melanogaster
Database: FlyEnrichr library GO Biological Process GeneRIF
Set type: genes linked to the term through PubMed papers that mention both

Genes (12):
- barc (barricade)
- cno (canoe)
- pon (partner of numb)
- ey (eyeless)
- HDAC1 (Histone deacetylase 1)
- erm (earmuff)
- mir-7 (mir-7 stem loop)
- numb (numb)
- scrib (scribble)
- Pkn (Protein kinase N)
- Rok (Rho kinase)
- hb (hunchback)
